Organism: Homo sapiens
Source: DSigDB
Evidence: approved drug, PubChem bioassay activity

Targets (1):
- PRKCD (protein kinase C delta): EC50 0.0041 uM

Compound: Ingenol mebutate
